Set: patent foramen ovale
Species: Homo sapiens
Database: Harmonizome dataset HPO Gene-Disease Associations
Link: http://compbio.charite.de/hpoweb/showterm?id=HP:0001655
Set type: phenotype
Association: gene-phenotype associations by mapping disease genes to disease phenotypes
Measurement: association by data aggregation

Genes (10):
CACNA1D, TSFM, TBX20, DSE, GATA6, LTBP4, STAMBP, PHGDH, B3GAT3, COL11A1
